PMC7592369 F1
Homo sapiens, Enrichr library PFOCR Pathways 2023

Study: PMC7592369
Set type: genes read from a pathway figure of a published paper
Resource: https://pfocr.wikipathways.org/

Genes (10):
- RELB (RELB proto-oncogene, NF-kB subunit)
- HIF1A (hypoxia inducible factor 1 subunit alpha)
- NLK (nemo like kinase)
- GRB2 (growth factor receptor bound protein 2)
- PTEN (phosphatase and tensin homolog)
- EIF4E (eukaryotic translation initiation factor 4E)
- NFKB1 (nuclear factor kappa B subunit 1)
- ARNT (aryl hydrocarbon receptor nuclear translocator)
- FOXO1 (forkhead box O1)
- CUL2 (cullin 2)
